Organism: Homo sapiens
Source: Enrichr library ARCHS4 Kinases Coexp
Set type: genes whose expression correlates most with the named gene across public RNA-seq samples
Resource: http://amp.pharm.mssm.edu/archs4

Genes (299):
ABCA7, ABHD17A, ABTB1, AC093162.5, ADAM8, ADCY7, ADGRE5, ADGRG3, AKAP17A, AKNA, ALOX5, AMPD2, ANAPC2, ANKRD13D, ANXA11, AP5B1, AP5Z1, APBB1IP, ARAP1, ARHGAP27, ARHGAP30, ARHGAP4, ARHGAP45, ARHGAP9, ARHGDIA,
ARHGEF1, ARHGEF18, ARHGEF2, ARRB2, ARRDC2, ATG16L2, ATG2A, ATP13A1, ATP2A3, BCL3, C11orf21, C19orf38, CAPN15, CARD11, CARMIL2, CCDC88B, CD300LB, CD37, CD53, CDC42SE1, CEACAM3, CFP, CIC, CLASRP, CLCN7,
CORO1A, CORO7, COTL1, CRTC2, CSF2RB, CSK, CSNK1G2, CTDSP1, CXCR1, CYBA, CYBC1, CYTH1, CYTH4, DBNL, DCAF15, DEF6, DENND1C, DENND3, DENND4B, DGKZ, DHX34, DNM2, DOCK2, DOCK8, DOK3,
DPEP2, EFHD2, EHBP1L1, EML3, ENGASE, EVI2B, FAM157A, FAM193B, FAM53B, FAM78A, FBRS, FERMT3, FGD3, FGR, FLOT2, FMNL1, FPR1, GAK, GIGYF1, GMIP, GNAI2, GNB2, GPSM3, GRB2, GRK6,
GSDMD, HCK, HCLS1, HDAC10, HDAC7, HK3, HLA-A, HLA-B, HLA-C, HLA-E, ICAM3, IL16, IL17RA, IMPDH1, INO80E, INPP5D, INPPL1, ITGAL, ITGAX, ITGB2, JADE2, JAML, KCNAB2, KDM2A, KDM6B,
KLF13, KLF2, KMT2B, LAPTM5, LCP1, LENG8, LGALS9, LILRA1, LILRB3, LIMD2, LMF2, LRCH4, LRP10, LRRC25, LSP1, LYN, MAN2B1, MAN2C1, MAP3K11, MAP3K3, MBD6, MBOAT7, MCL1, MED15, MED25,
MGAT1, MICAL1, MINK1, MKNK2, MLLT6, MMP25, MOB3A, MSN, MYD88, MYO1F, MYO1G, MYO9B, NADK, NBEAL2, NCF1, NCF1B, NCF1C, NCF2, NCF4, NCKAP1L, NDOR1, NFAM1, NFKB2, NLRC5, NOD2,
NOP53, NRROS, OGFR, OSCAR, PACS1, PARP10, PARVG, PBX2, PBXIP1, PGGHG, PIK3CD, PIK3R5, PITPNM1, PKN1, PLCB2, PNPLA6, PPM1F, PPM1M, PPP1R12C, PPP1R18, PPP1R9B, PPP6R1, PREX1, PRKCD, PRKD2,
PRMT2IP, PSD4, PSTPIP1, PTK2B, PTPN6, R3HDM4, RAB43, RAC2, RAPGEF1, RARA, RASAL3, RASGRP2, RASGRP4, RASSF2, RASSF5, RELT, REXO1, RGL2, RGS14, RGS19, RHOG, RHOT2, RIN3, RNF166, RNF44,
RNPEPL1, RPS6KA1, RPS6KA4, S1PR4, SAP25, SASH3, SBNO2, SEPTIN9, SF1, SH2B1, SH3BP1, SH3BP2, SHKBP1, SIPA1, SIRPB2, SLC12A9, SMAP2, SNRNP70, SPI1, SRRM2, STAT5B, STAT6, STK10, STK40, STXBP2,
SUN2, TAP1, TAP2, TBC1D10C, TCIRG1, TEP1, TEPSIN, TFEB, TGFB1, THEMIS2, TLN1, TMC6, TMC8, TMEM259, TNFRSF10C, TNFRSF14, TNFRSF1B, TRABD, TRAPPC10, TRAPPC14, TRIM25, TSC22D4, TUBGCP6, TYMP, UBA7,
UBALD2, UNC13D, UNC93B1, UPF1, USF2, USP19, VASP, VSIR, WAS, WASH2P, WDR81, WDTC1, WIPF1, XAB2, XPO6, YPEL3, ZAP70, ZBTB7B, ZDHHC18, ZMIZ2, ZNF276, ZNF316, ZNF865, ZYX

Set: TYK2 human kinase ARCHS4 coexpression
